Organism: Homo sapiens
Source: Harmonizome dataset GO Molecular Function Annotations
Set type: molecular function
Association: gene-molecular function associations from curated gene annotations
Measurement: association by literature curation

Genes (38):
DDX18 DDX20 DDX21 DDX23 DDX25 DDX39B DDX3X DDX43 DDX5 DDX54 DDX56 DHX15 DHX16 DHX29 DHX30 DHX32 DHX33 DHX34 DHX35 DHX36 DHX37 DHX38 DHX40 DHX57 DHX8
DHX9 DQX1 EIF4A3 G3BP1 HELB IGHMBP2 MOV10L1 SKIC2 SNRNP200 SUPV3L1 TDRD9 UPF1 YTHDC2

Set: atp-dependent rna helicase activity
Catalysis of the reaction: ATP + H2O = ADP + phosphate; this reaction drives the unwinding of an RNA helix. (Gene Ontology, GO_0004004)
Link: http://amigo.geneontology.org/amigo/term/GO:0004004
